Organism: Homo sapiens
Source: TransmiR v3, literature

Activated microRNAs (1):
- hsa-mir-7a-2: PMID 22675342

Transcription factor: NEUROD1 (neuronal differentiation 1)
